Transcription factor: NEUROD2 (neuronal differentiation 2)
Species: Homo sapiens
Database: ChEA3, Enrichr query co-occurrence library
Content: the 300 genes that most often appear with the factor in gene lists submitted for enrichment analysis

Co-occurring genes (296):
CACNA1A, NEUROD1, NEUROD6, BHLHE22, NPTX1, LHX2, SLC30A3, PPP1R1B, BCL11A, SLC17A7, TBR1, BCL11B, NFIX, NRN1, LPAR1, FOS, CHD6, MRTFA, NCOA3, NR4A2, NFIB, CPLX2, KCNH4, KCNQ2, SATB2,
SMPD3, MYT1L, INSM1, FEZF2, ICAM5, SEZ6, FOXG1, ASIC2, GPRIN1, ITPKA, CELF3, PRDM8, CDH22, SLC12A5, EGR2, NRXN2, OSER1, OLFM1, STMN3, EEF1A2, SNCB, FOSL2, NPPC, POU3F1, BHLHE40,
TAC1, ATP2B4, CDK5R2, CALB1, S100G, LHFPL3, GAD1, ISLR2, NSG2, BSN, TRPM2, SEZ6L, CELF4, SYT7, FADS1, IGSF21, SOX11, CUX2, PCDH8, NELL2, BDNF, CRMP1, LINGO1, NPTX2, PXDN,
CAMK2B, ATP1A3, SOX4, ACTL6B, VGF, NR2F2, PLPPR3, STMN2, SYT1, UNC5A, NNAT, GC, RPRM, GRIA2, ZBTB18, SYN2, CCK, ADCY1, NFIA, INA, SLC32A1, EMX1, BACH2, ID2, MEF2C,
RBFOX1, GDAP1L1, NEUROG2, CAMKV, NEFL, RSPO3, NR2F1, MAPT, MPPED1, PLCH2, SCRT1, PCDHA@, GRIA1, RAP1GAP2, LY6H, SLIT3, CACNA1I, SBK1, GALNT9, CPLX1, CADPS2, DLX2, SULT4A1, PSD, CNTN2,
DAB1, MLF2, JPH3, CDK5R1, CDH4, PRKCB, SLC17A6, EGR1, NGEF, PAX6, DPYSL2, MEIS2, DLGAP3, OLIG2, KCNC1, ELAVL3, CELSR3, SOX9, RGS14, CELF5, CA4, SPOCK1, GAD2, PCSK2, SLC6A2,
ENC1, GAP43, KALRN, CACNA1G, KCNC4, L1CAM, NEFH, NEFM, ADCYAP1, KIF21B, WNT4, SLC6A1, GABRB3, GRM1, DBN1, DLX1, PLXNA2, CEBPB, MGAT5B, GFAP, CRHR1, KCNA1, DDR2, SNAP25, CHST1,
HOOK2, SRCIN1, NTRK2, DDN, CHGA, HHAT, KCNJ3, FOXD1, FBXL16, CHGB, EFNA2, NHLH2, TCF7L2, BASP1, PKMYT1, CAMTA1, HES5, DOCK9, ONECUT2, SMAD7, HOOK1, NRGN, GRM4, CAMK2A, DPP6,
TRIB1, CACNA1E, GABBR2, RORA, RASGRF1, RPRML, RASGRP1, EFNA3, POU3F3, ANK1, NRXN1, DLGAP1, RBFOX3, CACNA1B, ATF3, NOTCH1, POU3F2, RELN, HPCAL4, KCNJ6, PTP4A3, PDGFB, RUNX1T1, CYP26B1, TTC9B,
ZIC1, CACNA1H, THRA, ID4, NFIL3, OLIG1, EPHA4, KIF5A, CABP7, WNT7B, CALB2, ELAVL2, ACHE, GABRA2, EPHA5, DPYSL4, GABRD, ZFP36L1, GABRA5, PKN1, DDIT4, CDH19, KCNMA1, SYT13, CACNG2,
PTPRN, GRM2, EPAS1, PROX1, GPR12, CLSTN2, BCL6, SATB1, CRTAC1, LHX6, PENK, ELAVL4, NR2E1, SOX2, EOMES, DCX, PPM1E, TPPP, KCNB1, FOXO1, LMO3, GRIN2C, RTN1, CPNE5, KCNH1,
KCNC3, ZBTB16, ARPP21, PITX1, SLC26A4, RTN4RL2, CCND2, GNG4, PAX2, SLC1A2, ADGRB2, PTPN5, EPHB1, GABRA1, ETV1, FLRT1, EMX2, CDKN1C, TMEM59L, KCNC2, ACSL6
